Organism: Homo sapiens
Source: miEAA, GO Annotations indirect mature

microRNAs (475):
hsa-miR-532-3p hsa-miR-4311 hsa-miR-608 hsa-miR-6768-5p hsa-miR-187-3p hsa-miR-193b-5p hsa-miR-4707-5p hsa-miR-4255 hsa-miR-504-3p hsa-miR-568 hsa-miR-6832-5p hsa-miR-4433b-3p hsa-miR-548x-3p hsa-miR-7156-5p hsa-miR-3689c hsa-miR-548d-5p hsa-miR-5699-5p hsa-miR-548i hsa-miR-190b-5p hsa-miR-29a-5p hsa-miR-588 hsa-miR-19b-3p hsa-miR-4295 hsa-miR-3928-5p hsa-miR-561-3p
hsa-miR-7160-5p hsa-miR-3122 hsa-miR-3691-3p hsa-miR-409-3p hsa-miR-548ay-3p hsa-miR-4755-3p hsa-miR-211-3p hsa-miR-17-3p hsa-miR-4714-3p hsa-miR-19a-3p hsa-miR-4749-5p hsa-miR-4271 hsa-miR-342-5p hsa-miR-219b-3p hsa-miR-5007-3p hsa-miR-766-5p hsa-miR-1199-3p hsa-miR-657 hsa-miR-940 hsa-miR-211-5p hsa-miR-6843-3p hsa-miR-548at-3p hsa-miR-519e-5p hsa-miR-3714 hsa-miR-548x-5p
hsa-miR-195-5p hsa-miR-548d-3p hsa-miR-6726-5p hsa-miR-6513-5p hsa-miR-802 hsa-miR-133a-3p hsa-miR-6812-3p hsa-miR-4725-3p hsa-miR-4706 hsa-miR-150-5p hsa-miR-3189-5p hsa-miR-548ab hsa-miR-30c-1-3p hsa-miR-7974 hsa-miR-4478 hsa-miR-1-3p hsa-miR-548ae-3p hsa-miR-6799-5p hsa-miR-1468-3p hsa-miR-1303 hsa-miR-2113 hsa-miR-9-3p hsa-miR-519c-3p hsa-miR-1277-5p hsa-miR-6780b-3p
hsa-miR-3689b-3p hsa-miR-26a-5p hsa-miR-4423-5p hsa-miR-6832-3p hsa-miR-873-5p hsa-miR-450a-1-3p hsa-miR-1343-5p hsa-miR-4322 hsa-miR-583 hsa-miR-653-3p hsa-miR-5011-5p hsa-miR-4265 hsa-miR-297 hsa-miR-130b-5p hsa-miR-520h hsa-miR-574-5p hsa-miR-548f-5p hsa-miR-5196-3p hsa-miR-4728-5p hsa-miR-548bb-3p hsa-miR-7845-5p hsa-miR-4639-5p hsa-let-7e-5p hsa-miR-335-3p hsa-miR-96-5p
hsa-miR-1257 hsa-miR-3162-3p hsa-miR-6770-5p hsa-miR-10b-5p hsa-miR-181b-3p hsa-miR-20b-5p hsa-miR-4758-3p hsa-miR-548ar-5p hsa-miR-32-5p hsa-miR-708-5p hsa-miR-5587-3p hsa-miR-4649-3p hsa-miR-3185 hsa-miR-7106-5p hsa-miR-938 hsa-miR-607 hsa-miR-3612 hsa-miR-6890-3p hsa-miR-369-3p hsa-miR-516a-5p hsa-miR-6806-3p hsa-miR-3689d hsa-miR-6780a-5p hsa-miR-4658 hsa-miR-605-3p
hsa-miR-1305 hsa-miR-5196-5p hsa-miR-125b-5p hsa-miR-4672 hsa-miR-4743-3p hsa-miR-216b-3p hsa-miR-1273h-5p hsa-miR-3689a-3p hsa-miR-7113-3p hsa-miR-3911 hsa-miR-548j-3p hsa-miR-7154-3p hsa-miR-6867-5p hsa-miR-548g-5p hsa-miR-6741-5p hsa-miR-204-5p hsa-miR-3929 hsa-miR-3613-3p hsa-miR-4701-5p hsa-miR-3913-5p hsa-miR-411-5p hsa-miR-4457 hsa-miR-548w hsa-miR-548ap-5p hsa-miR-665
hsa-miR-744-5p hsa-miR-4735-5p hsa-miR-181a-2-3p hsa-miR-548h-5p hsa-miR-559 hsa-miR-548c-5p hsa-miR-3163 hsa-miR-548am-3p hsa-miR-4533 hsa-miR-329-5p hsa-miR-603 hsa-miR-3187-3p hsa-miR-122b-5p hsa-miR-6509-3p hsa-miR-374a-5p hsa-miR-567 hsa-miR-15a-5p hsa-miR-6134 hsa-miR-6769a-3p hsa-miR-378a-3p hsa-miR-548aq-3p hsa-miR-887-5p hsa-miR-4732-3p hsa-miR-548ad-5p hsa-miR-4695-3p
hsa-miR-1908-3p hsa-miR-6785-5p hsa-miR-5093 hsa-miR-548y hsa-miR-6741-3p hsa-miR-181a-5p hsa-miR-4746-3p hsa-miR-133b hsa-miR-142-3p hsa-miR-548o-3p hsa-miR-4786-3p hsa-miR-6883-5p hsa-miR-28-5p hsa-miR-127-5p hsa-miR-30d-5p hsa-miR-6769b-5p hsa-miR-30e-5p hsa-miR-30c-2-3p hsa-miR-6131 hsa-miR-143-5p hsa-miR-4467 hsa-miR-6797-3p hsa-miR-3650 hsa-miR-655-5p hsa-miR-6812-5p
hsa-miR-4682 hsa-miR-3127-5p hsa-miR-376a-3p hsa-miR-4300 hsa-miR-765 hsa-miR-3197 hsa-miR-3139 hsa-miR-4781-3p hsa-miR-1178-3p hsa-miR-6086 hsa-miR-21-5p hsa-miR-15b-5p hsa-miR-7159-5p hsa-miR-98-5p hsa-miR-4294 hsa-miR-7106-3p hsa-miR-298 hsa-miR-6851-5p hsa-miR-6752-3p hsa-miR-1323 hsa-miR-604 hsa-miR-421 hsa-miR-130a-3p hsa-miR-4687-3p hsa-miR-6501-5p
hsa-miR-340-5p hsa-miR-6499-3p hsa-miR-6790-5p hsa-miR-651-3p hsa-miR-4731-5p hsa-miR-6876-5p hsa-miR-4303 hsa-miR-605-5p hsa-miR-6848-3p hsa-miR-4477b hsa-miR-4722-5p hsa-miR-6514-3p hsa-miR-624-5p hsa-miR-193b-3p hsa-miR-6076 hsa-miR-6756-3p hsa-miR-6510-5p hsa-miR-20a-5p hsa-miR-4651 hsa-miR-1827 hsa-miR-10a-3p hsa-miR-671-5p hsa-miR-7155-5p hsa-miR-125a-5p hsa-miR-548a-5p
hsa-miR-24-3p hsa-miR-6763-3p hsa-miR-4716-5p hsa-miR-548ay-5p hsa-miR-8057 hsa-miR-3922-5p hsa-miR-485-5p hsa-miR-4476 hsa-miR-4652-3p hsa-miR-6809-5p hsa-miR-5692a hsa-miR-515-5p hsa-miR-6818-5p hsa-miR-5010-3p hsa-miR-8055 hsa-miR-30b-3p hsa-miR-181b-2-3p hsa-miR-190a-3p hsa-miR-6808-5p hsa-miR-147a hsa-miR-548b-5p hsa-miR-302a-5p hsa-miR-30a-5p hsa-miR-744-3p hsa-miR-548z
hsa-miR-17-5p hsa-miR-6783-5p hsa-miR-6893-5p hsa-miR-4493 hsa-miR-383-3p hsa-miR-548ac hsa-miR-6737-5p hsa-miR-367-5p hsa-miR-6126 hsa-miR-1286 hsa-miR-4273 hsa-miR-3127-3p hsa-miR-6747-5p hsa-miR-148b-3p hsa-miR-624-3p hsa-miR-5189-3p hsa-miR-4755-5p hsa-miR-218-5p hsa-miR-483-5p hsa-miR-3918 hsa-miR-5698 hsa-miR-548aj-5p hsa-miR-4704-5p hsa-miR-29a-3p hsa-miR-214-5p
hsa-miR-548j-5p hsa-miR-223-5p hsa-miR-4758-5p hsa-miR-548aq-5p hsa-miR-5582-5p hsa-miR-155-5p hsa-miR-519a-3p hsa-miR-6511a-5p hsa-miR-3135b hsa-miR-5006-3p hsa-miR-194-5p hsa-miR-1911-5p hsa-miR-92b-3p hsa-miR-1266-5p hsa-miR-4518 hsa-miR-4762-3p hsa-miR-580-3p hsa-miR-190a-5p hsa-miR-659-5p hsa-miR-548aj-3p hsa-miR-3663-5p hsa-miR-1276 hsa-miR-539-5p hsa-miR-34a-5p hsa-miR-3666
hsa-miR-197-3p hsa-miR-7847-3p hsa-miR-7108-3p hsa-miR-6851-3p hsa-miR-6758-3p hsa-miR-6780b-5p hsa-miR-452-5p hsa-miR-130b-3p hsa-miR-183-5p hsa-miR-3065-5p hsa-miR-548t-5p hsa-miR-455-3p hsa-miR-4775 hsa-miR-6765-5p hsa-miR-3924 hsa-miR-6777-5p hsa-miR-664a-3p hsa-miR-4662a-3p hsa-miR-145-5p hsa-miR-4319 hsa-miR-520g-3p hsa-miR-4455 hsa-miR-6889-5p hsa-miR-578 hsa-miR-6884-5p
hsa-miR-615-3p hsa-miR-6516-5p hsa-miR-149-3p hsa-miR-6830-5p hsa-miR-6886-3p hsa-miR-6854-5p hsa-miR-1537-3p hsa-miR-6788-5p hsa-miR-4790-3p hsa-miR-1253 hsa-miR-93-5p hsa-miR-6779-5p hsa-miR-548s hsa-miR-18b-5p hsa-miR-760 hsa-miR-6734-3p hsa-miR-4435 hsa-miR-6786-5p hsa-miR-675-5p hsa-miR-548bb-5p hsa-miR-670-5p hsa-miR-181b-5p hsa-miR-454-3p hsa-miR-3910 hsa-miR-4768-3p
hsa-miR-644a hsa-miR-4753-3p hsa-miR-548az-5p hsa-miR-7856-5p hsa-miR-576-5p hsa-miR-505-3p hsa-miR-647 hsa-miR-548as-5p hsa-miR-548au-5p hsa-miR-548aw hsa-miR-122-5p hsa-miR-548h-3p hsa-miR-6739-3p hsa-miR-185-5p hsa-miR-301a-3p hsa-miR-548ak hsa-miR-3934-3p hsa-miR-6798-5p hsa-miR-6869-3p hsa-miR-186-5p hsa-miR-623 hsa-miR-6840-3p hsa-miR-3920 hsa-miR-4487 hsa-miR-199a-3p
hsa-miR-143-3p hsa-miR-548o-5p hsa-miR-331-3p hsa-miR-629-3p hsa-miR-6847-3p hsa-miR-4711-3p hsa-miR-6880-5p hsa-miR-519d-3p hsa-miR-501-5p hsa-miR-920 hsa-miR-4420 hsa-miR-30b-5p hsa-miR-6811-3p hsa-miR-548ae-5p hsa-miR-4793-5p hsa-miR-6894-5p hsa-miR-650 hsa-miR-106b-5p hsa-miR-377-5p hsa-miR-4736 hsa-miR-1292-3p hsa-miR-6083 hsa-miR-4664-5p hsa-miR-7977 hsa-miR-6762-3p
hsa-miR-4747-5p hsa-miR-4466 hsa-miR-27a-3p hsa-miR-335-5p hsa-miR-875-3p hsa-miR-302f hsa-miR-519b-3p hsa-miR-92a-3p hsa-miR-3973 hsa-miR-4296 hsa-miR-129-5p hsa-miR-590-3p hsa-miR-506-3p hsa-miR-656-3p hsa-miR-30c-5p hsa-miR-548ah-3p hsa-miR-2467-3p hsa-miR-6769a-5p hsa-miR-4284 hsa-miR-4707-3p hsa-miR-1238-5p hsa-miR-26b-5p hsa-miR-16-5p hsa-miR-33a-3p hsa-miR-3648
hsa-miR-548n hsa-miR-6781-5p hsa-miR-1205 hsa-miR-548as-3p hsa-miR-4440 hsa-miR-8081 hsa-miR-299-3p hsa-miR-6771-3p hsa-miR-124-3p hsa-miR-6819-5p hsa-miR-1910-3p hsa-miR-301b-3p hsa-miR-1267 hsa-miR-6748-5p hsa-miR-939-5p hsa-miR-4497 hsa-miR-128-3p hsa-miR-203a-3p hsa-miR-511-3p hsa-let-7i-5p hsa-miR-4480 hsa-miR-548am-5p hsa-miR-6875-3p hsa-miR-5591-5p hsa-miR-483-3p

microRNA set: positive regulation of calcineurin-NFAT signaling cascade (GO:0070886)
